Organism: Xenopus laevis
Source: Gene Ontology annotations
Aspect: biological process
Evidence codes: IEA electronic annotation; ISS sequence or structural similarity

Genes annotated directly (5):
- rtf1.L (RTF1 homolog, Paf1/RNA polymerase II complex component L homeolog): acts upstream of or within, IEA
- mettl14.L (methyltransferase 14, N6-adenosine-methyltransferase non-catalytic subunit L homeolog): acts upstream of or within, ISS
- ctr9.S (CTR9 homolog, Paf1/RNA polymerase II complex component S homeolog): acts upstream of or within, IEA
- ctr9.L (CTR9 homolog, Paf1/RNA polymerase II complex component L homeolog): acts upstream of or within, IEA
- lin28a.S (lin-28 homolog A S homeolog): acts upstream of or within, ISS

Further genes annotated to more specific terms (23):
hes5.6.S, hes5.9.L, hes5.S, hes5.7.S, hes5.4.S, hes5.10.L, hes5.3.L, hes5.5.L, hes5.10.S, hes5.2.S, hes5.3.S, hes5.L, hes5.8.L, hes5.8.S, hes5.9.S, hes5.4.L, hes5.6.L, hes5.7.L, hes5.2.L, hes5.5.S, cdh2.L, zfp36l2.L, zfp36l2.S

GO term: stem cell population maintenance
The process by which an organism or tissue maintains a population of stem cells of a single type. This can be achieved by a number of mechanisms: stem cell asymmetric division maintains stem cell numbers; stem cell symmetric division increases them; maintenance of a stem cell niche maintains the conditions for commitment to the stem cell fate for some types of stem cell; stem cells may arise de novo from other cell types.
Identifier: GO:0019827
Parent terms: is a multicellular organismal process; is a maintenance of cell number
Child terms with annotated genes: somatic stem cell population maintenance (2); neuronal stem cell population maintenance (21)
